Set: decreased spongiotrophoblast size
Species: Mus musculus (genes given as human orthologs)
Database: Harmonizome dataset MPO Gene-Phenotype Associations
Description: reduction of the size of the middle layer of the placenta between the outermost giant cells and the innermost labyrinth layer; it has a structural role and also produces several layer-specific secreted factors (Mammalian Phenotype Ontology, MP_0012099)
Link: http://www.informatics.jax.org/searches/Phat.cgi?id=MP:0012099
Set type: phenotype
Association: gene-phenotype associations from phenotyping studies of knockout mice
Measurement: association by various assays depending on phenotype

Genes (17):
ERF, C3, RAF1, MAPK14, ADAM17, GJB3, AKT1, EGFR, HSF1, RBPJ, ELAVL1, NCOA6, SENP2, SOCS3, JUP, PTP4A2, SP3
